Microcebus lehilahytsara: curated Gene Ontology annotations
Source: UniProt-GOA
Evidence codes: ISS sequence or structural similarity

NADH dehydrogenase (ubiquinone) activity (molecular function, GO:0008137)
- MT-ND4L (NADH-ubiquinone oxidoreductase chain 4L): enables, ISS

mitochondrial inner membrane (cellular component, GO:0005743)
- MT-ND4L: located in, ISS
- MT-CYB (Cytochrome b): located in, ISS

respiratory chain complex I (cellular component, GO:0045271)
- MT-ND4L: part of, ISS
